Organism: Mus musculus
Source: miEAA, miRPathDB GO Biological process mature

microRNAs (12):
mmu-miR-23b-3p, mmu-miR-23a-3p, mmu-miR-135b-5p, mmu-miR-582-5p, mmu-miR-34a-5p, mmu-miR-532-5p, mmu-miR-449b, mmu-miR-511-5p, mmu-miR-34c-5p, mmu-miR-449a-5p, mmu-miR-449c-5p, mmu-miR-135a-5p

microRNA set: androgen metabolic process
